Gene set: PC(20:3(5Z,8Z,11Z)/18:3(6Z,9Z,12Z))
Species: Homo sapiens
Database: Harmonizome dataset HMDB Metabolites of Enzymes
Link: http://www.hmdb.ca/metabolites/HMDB08370
Set type: metabolite
Association: protein-metabolite associations by manual literature curation
Measurement: association by literature curation

Genes (77):
PNPLA6 PLA2G2D LPCAT2 SGMS2 PCYT1A LPCAT1 CHPT1 LRAT CEPT1 PLA2G4E ATP8A1 BDH1 PLA2G4B ATP11A PLA2G4D ATP8B1 PLSCR1 PLD1 PLA2G4A LYPLA1 PLA2G2A PEBP4 PLA2G4F PITPNA PLA2G12B
APOA5 PLA2G6 PCTP PLD3 PTDSS1 PITPNM1 PLD4 PLA2G3 ATP8B3 ATP9A PLSCR4 ATP11C PCYT1B ATP10A SGMS1 PEBP1 PLA2G1B ATP8B2 PITPNM3 ABCB4 PLA2G2E PLCD3 PLA2G12A LPCAT3 CLC
PLSCR2 PLSCR3 PLB1 PLA2G15 ATP11B ARFGAP1 PLA2G2F PLA2G10 PLD2 PLA2G4C SCGB1A1 PITPNB MOGAT2 PLA2G2C PLD6 PITPNM2 ATP10D PEMT PLSCR5 ATP10B LCAT CHKA PLA2G5 ATP8A2 ATP8B4
PLTP LYPLA2
